Set: arsg
Species: Homo sapiens
Database: Harmonizome dataset GeneRIF Biological Term Annotations
Description: arylsulfatase G. The protein encoded by this gene belongs to the sulfatase enzyme family. Sulfatases hydrolyze sulfate esters from sulfated steroids, carbohydrates, proteoglycans, and glycolipids. They are involved in hormone biosynthesis, modulation of cell signaling, and degradation of macromolecules. This protein displays arylsulfatase activity at acidic pH, as is typical of lysosomal sulfatases, and has been shown to localize in the lysosomes. Alternatively spliced transcript variants have been found for this gene. [provided by RefSeq, Jun 2012] (NCBI Entrez Gene Database, 22901)
Set type: biological term
Association: gene-biological term associations from literature-supported statements describing functions of genes
Measurement: association by literature curation

Genes (4):
CSMD1, ATP2B1, CSK, ARSG
